Organism: Homo sapiens
Source: Rat Genome Database disease ontology annotations
Evidence codes: EXP inferred from experiment; IAGP association of genotype and phenotype

Genes annotated directly (1):
- CCNQ (cyclin Q): EXP from CTD PMID:18297069; IAGP from ClinVar; IAGP from OMIM; 1 more

Disease: syndactyly-telecanthus-anogenital and renal malformations syndrome
A syndrome characterized by toe syndactyly, telecanthus and anogenital and renal malformations that has material basis in heterozygous mutation in the FAM58A gene on chromosome Xq28.
Identifier: DOID:0111931
Synonyms: STAR; STAR Syndrome; Syndactyly with Renal and Anogenital Malformations; toe syndactyly, telecanthus, and anogenital and renal malformations
Parent terms: is a autosomal dominant disease; is a syndactyly; is a syndrome; is a Urogenital Abnormalities; is a Hypertelorism
